saliva secretion (GO:0046541)
Rattus norvegicus, miEAA, GO Annotations indirect mature

microRNAs (1):
rno-miR-135a-5p
